Organism: Homo sapiens
Source: GenCC gene-disease validity submissions

Genes (1):
- SPAST (spastin): moderate (autosomal dominant, Ambry Genetics); strong (autosomal dominant, Genomics England PanelApp); definitive (autosomal dominant, Illumina) PMID:10610178 PMID:10699187; strong (autosomal dominant, Labcorp Genetics (formerly Invitae)) PMID:182601 PMID:7833913; 3 more

Disease: hereditary spastic paraplegia 4
Identifier: MONDO:0008438
